# SOX3 22085726 ChIP-Seq MUSCLE Mouse

Organism: Mus musculus
Source: Enrichr library ChEA 2022
Set type: target genes near binding peaks of a transcription factor in ChIP experiments
Resource: https://maayanlab.cloud/chea3/

Genes (1459):
Aak1, Aamp, Abcc1, Abcf1, Abhd4, Abi1, Abi3bp, Ablim2, Abr, Acap1, Acap2, Acat1, Ace, Acer2, Acot9, Acox2, Acsl1, Acsl5, Acsm4, Actg2, Actr1b, Actr8, Adam11, Adam33, Adam9,
Adamts19, Adamts1, Adcy2, Adm, Adora3, Adra2b, Adrb2, Afap1l1, Afg3l2, Agrn, Ahctf1, Ahcy, Ahdc1, Ahnak, Akap8l, Akt1, Aldh2, Aldh3a2, Aldh3b1, Aldh3b2, Alpi, Alpl, Amdhd1, Amfr, Amotl2,
Amz1, Anapc13, Angptl4, Ank3, Ankrd11, Ankrd13c, Ankrd2, Ankrd23, Ankrd26, Ankrd33b, Ankrd40, Ankrd48, Ano5, Ano6, Anxa11, Anxa13, Aoc2, Aox1, Ap2m1, Ap3s2, Ap4e1, Apbb2, Apeh, Api5, Aplf,
Appl2, Aqp1, Aqr, Areg, Arfgap1, Arfgap2, Arfgef2, Arhgap12, Arhgap26, Arhgap28, Arhgef5, Arih2, Arl13b, Arl4a, Arl6ip4, Arl6ip5, Arl8b, Armc8, Armcx6, Arpc1b, Arrdc3, Arsa, Arsg, Asb13, Asb16,
Asb2, Ascc3, Asf1a, Aspm, Ass1, Atf4, Atf7, Atg10, Atp13a1, Atp1b2, Atp2b4, Atp6v0e2, Atp6v1a, Atp6v1g2, Atrip, Aurka, B2m, B3gnt3, Bard1, Barhl1, Baz2b, Bbs10, Bcl11a, Bcl2l1, Bcl2l11,
Bcl2l15, Bcr, Bdh1, Bdh2, Bdp1, Bgn, Bin3, Blnk, Bmp6, Brd4, Bzw1, C1qa, C1qtnf5, C1qtnf9, C2cd2, C8b, Cabyr, Cacna1g, Cacna1i, Cacnb1, Cacng1, Calb2, Calcb, Calu, Camk1,
Camkk2, Camta2, Cpb1, Carns1, Cars2, Cast, Catsper2, Cc2d2a, Ccdc141, Ccdc157, Ccdc30, Ccdc32, Ccdc40, Ccdc42, Ccdc63, Ccdc66, Ccl22, Ccl7, Ccna1, Ccnb2, Ccnd1, Cct4, Cd19, Cd207, Cd248,
Cd300lb, Cd34, Cd68, Cd79a, Cd80, Cd9, Cdc123, Cdc14a, Cdc16, Cdc42ep1, Cdc42ep2, Cdc42se2, Cdc5l, Cdca7l, Cdh18, Cdh24, Cdh6, Cdh9, Cdhr2, Cdhr4, Cdk1, Cdk19, Cdk5, Cdk5r2, Cdk5rap2,
Cdk9, Cebpd, Cela1, Celsr1, Cenpv, Cfh, Cfl2, Cgn, Chd5, Cherp, Chmp1a, Chmp6, Chmp7, Chn1, Chrm1, Chrm2, Cimap1b, Cisd1, Cldn12, Cldn4, Cldn5, Clec1b, Clec2l, Clec4d, Clec4e,
Clip3, Clk2, Clpx, Clrn1, Clstn1, Cltc, Cmas, Cndp1, Cnksr1, Cnnm2, Cnot12, Cnot2, Cnot3, Cnot7, Cnpy2, Cnst, Cntnap2, Cog6, Col15a1, Col20a1, Col5a3, Colec11, Commd1, Commd9, Comtd1,
Cops3, Cops4, Coro1c, Cox19, Cox7a2l, Coxfa4, Cpne5, Cpne7, Cpox, Cpped1, Cpsf2, Cpt1a, Cpt2, Crat, Creb3l3, Cripto, Crisp1, Cryaa, Crygn, Csad, Csgalnact1, Csmd1, Csnk2a2, Cspg5, Csrnp1,
Cst6, Cstf2, Ctdp1, Ctdspl, Ctnna1, Ctnnbip1, Ctsb, Ctsw, Ctxn2, Cul4a, Cutc, Cxcl1, Cxcr4, Cyba, Cyp7a1, Cyth2, Daam1, Daam2, Dact3, Daxx, Dazap1, Dbi, Dcaf5, Dcbld2, Dctd,
Dctn4, Dcun1d5, Ddc, Ddhd2, Ddx56, Cr2, Dennd1a, Det1, Dhrs9, Dhx33, Dip2b, Dixdc1, Dlx1, Dmbt1, Dmrt3, Dnaja1, Dnajc11, Dnajc13, Dnajc14, Dnajc16, Dnajc21, Dnase1l3, Dnmt1, Dpf2, Dph1,
Dpm2, Dpysl2, Drp2, Drc12, Dsc3, Dusp11, Dusp3, Dyrk3, Dzip1, Ebf1, Ech1, Edc3, Edf1, Eea1, Efhd2, Efna3, Egr4, Ehbp1l1, Ehd1, Ehd4, Eid2b, Eif1, Eif3c, Eif4e1b, Eif5, Eif6,
Elane, Elk4, Ell, Eml3, Emp1, Endou, Enpp7, Entpd8, Ep400, Epc1, Epgn, Ephx4, Eps8l2, Eral1, Ercc4, Ern1, Erp29, Erp44, Esr1, Esrra, Ets2, Etv4, Evc, Evx2, Exoc6b,
Ext2, Fads6, Fam117b, Fam120b, Fam133b, Fam149a, Fam167b, Fam184a, Fam193a, Fam53b, Fam78a, Fars2, Fastkd5, Fat1, Fat4, Fbln1, Fbxl17, Fbxl22, Fbxo41, Fbxo43, Fbxo7, Fbxw7, Fga, Fgf14, Fgf18,
Fgf20, Fgf3, Fgf9, Fgfr3, Fgl2, Fhl5, Fibp, Fitm1, Fkbp11, Fkbp8, Flnb, Flt3, Fn3krp, Fndc4, Folh1, Foxd1, Foxj2, Foxj3, Foxn2, Foxo3, Foxo6, Foxred1, Foxs1, Frem2, Frmd4a,
Fscn2, Fsd1, Fsd2, Fstl5, Ftcd, Fuca1, Fyttd1, Fzd5, Fzd9, Gabpa, Gadd45a, Galk1, Galnt14, Gast, Gbp6, Gcnt2, Gdf15, Gem, Gemin5, Gfi1b, Gfod1, Gga2, Gigyf1, Gins1, Gja8,
Gk5, Glb1l, Glcci1, Gltp, Gmcl1, Gna11, Gna15, Gng10, Gng7, Gnptab, Golga7b, Golph3, Got2, Gp6, Gpihbp1, Gpr108, Gpr19, Gpr26, Gpr45, Gpr52, Gpr61, Gpsm3, Gpx2, Gpx6, Gpx7, Gramd1a,
Grhpr, Grin3a, Grin3b, Grina, Grip2, Grk6, Grwd1, Gsc2, Gstm1, Gsto1, Gstt1, Gstt2, Gtf2ird2, Gtf3a, Gtf3c2, Ngb, Guca2b, Gsr, Gypa, Gzmk, Habp2, Hacl1, Has1, Has2, Haus4,
Haus8, Hcfc1, Hcn3, Hdac10, Hdgf, Hdhd3, Heatr5a, Hebp2, Helb, Hephl1, Herc1, Herc3, Hes3, Hic2, Higd1b, Hivep1, Hjurp, Hmgb2, Hmgcl, Hmgn1, Hmgn5, Hmox1, Hnrnpu, Hopx, Hoxa11,
Hoxb6, Hoxb7, Hoxd10, Hp1bp3, Hrh1, Hrh3, Hscb, Hsd17b3, Hsp90ab1, Hspa13, Hspa5, Hspe1, Hsph1, Htr5a, Htra3, Htt, Hyal4, Iah1, Ica1l, Id1, Iffo1, Ifit1, Ifit2, Ifitm5, Ifngr1,
Ifrd1, Ift172, Igbp1, Igf1, Igsf9, Ihh, Ikbke, Ikzf3, Il17d, Il17re, Il18bp, Il1f10, Il20ra, Il21, Il21r, Il23a, Incenp, Inhba, Insig1, Ints2, Ints8, Invs, Ipo8, Iqcf5, Iqgap2,
Iqsec1, Irf7, Irs2, Irx6, Itga2b, Itga3, Itgb7, Itih1, Itm2b, Iyd, Jag1, Jak1, Jakmip3, Jazf1, Jmjd6, Jph3, Jtb, Junb, Jund, Kat5, Kcna2, Kcna7, Kcnc2, Kcng1, Kcnh1,
Kcnh3, Kcnh4, Kcnh5, Kcnip3, Kcnk1, Kcnma1, Kcnn4, Kcnq3, Kctd5, Kdelr3, Kdm6b, Kdr, Kif1a, Kif1c, Kifap3, Kin, Sco1, Kl, Klb, Klc1, Klc3, Klf11, Klf7, Klhdc10, Klhdc2,
Klhl25, Klhl26, Klhl35, Klhl4, Klhl8, Klrd1, Kpna6, Kprp, Kremen2, Krt1, Krt19, Krt28, Krt76, Krt78, Krtap10-10, Krtap12-1, Krtdap, Lamc1, Laptm4b, Larp1, Lasp1, Ldhb, Dld, Lefty1, Lgals2,
Lgi3, Lhfpl5, Lif, Lin7c, Lipa, Lipf, Lipm, Lipt2, Lmnb1, Lmnb2, Lmo4, Lonp1, Lpin2, Lrch2, Lrrn4, Lrguk, Lrig3, Lrp1, Lrrc17, Lrrc23, Lrrc26, Lrrc34, Lrrc51, Lrrc58, Lrrc8c,
Lrrc8e, Lrrn3, Lrrtm1, Lrtm2, Lsm2, Lsm4, Ly6d, Lyn, Lynx1, Lypd1, Lyplal1, Lyrm2, Lztr1, M6pr, Mad1l1, Maea, Maff, Magi3, Mal, Mamdc2, Mamld1, Man1c1, Man2a1, Manba, Map2k5,
Map3k3, Map6d1, Mapda, Mapk11, Mapk8ip1, Mast3, Mat1a, Mat2a, Pcm1, Mbnl1, Mbtps1, Mc4r, Mcam, Mcc, Mecp2, Med11, Med17, Med26, Med30, Mef2c, Megf9, Meis2, Meis3, Memo1, Men1,
Meox1, Mepe, Metrn, Mettl6, Mex3c, Mfsd6, Mgat4a, Mgat5b, Micall2, Midn, Mier2, Mip, Mis12, Mknk2, Mllt10, Mllt11, Mllt6, Mlxipl, Mmaa, Mmd, Mme, Mmp8, Mocos, Mgat1, Mospd1,
Mospd3, Mpnd, Mpp4, Mprip, Mrpl23, Mrps14, Mrps17, Mrps18c, Mrps24, Mrps30, Mrps31, Msl2, Pip, Msmp, Mt3, Mag, Mtmr1, Mtrf1l, Mtrr, Muc15, Muc4, Mucl1, Mxra8, Myadml2, Mybph,
Myg1, Myl6, Mylk4, Myo18b, Myo1f, Myo9b, Myoz1, Naa40, Nab2, Nags, Nanog, Nanos3, Nanp, Nap1l3, Nap1l4, Narf, Nasp, Nat1, Ncoa3, Ncoa7, Ndel1, Ndp, Ndufa12, Ndufa2, Nebl,
Negr1, Nek2, Neu4, Nfia, Nfil3, Nfu1, Nherf2, Nhlrc3, Nit2, Nkap, Nkg7, Nkx3-2, Nlrx1, Nme3, Nmnat3, Nmur1, Nobox, Noc4l, Nodal, Nog, Myc, Nop2, Nova2, Nphp3, Nptn,
Nptxr, Npw, Nr1i2, Nr1i3, Nr2c2ap, Nr2e1, Nrip2, Nrk, Nrn1, Nsg2, Nsmce2, Nsun2, Nsun4, Ntn1, Ntrk3, Nubp1, Nubp2, Nudt9, Nup133, Nup214, Nupr1, Nus1, Oc90, Odf2l, Ogdhl,
Ogn, Olig1, Oplah, Opn1mw, Orm1, Os9, Osbpl11, Osbpl2, Osr1, Otof, Otub2, Otud4, Otud6b, Otud7b, Ovch2, Oxsr1, P2rx3, P2rx4, Pa2g4, Padi3, Pak4, Palmd, Pamr1, Paox, Papolg,
Pard6a, Pard6g, Parg, Parp8, Pcbp3, Pcdh1, Pcdh10, Pcdh17, Pcdh8, Pcdhga2, Pcp4, Pcyox1, Pdcd2, Pdcd4, Pdcd5, Pde10a, Pde12, Pde1b, Pde5a, Pdk1, Pdlim1, Pdpk1, Pdss1, Pdxk, Pdzd2,
Pdzrn3, Pebp4, Peli3, Pemt, Pgam1, Pgam5, Pgbd5, Pgc, Pgk2, Pgm2, Phb2, Phc2, Phc3, Phkb, Piga, Pigl, Pigv, Pigyl, Pigz, Pim3, Pitpnc1, Pitx2, Pkd2l1, Pkd2l2, Pkp2,
Plau, Plch2, Plcxd3, Pld6, Plekha5, Plekhf1, Plekhh3, Plekhj1, Plin2, Plin4, Plrg1, Plxdc1, Plxna1, Plxna3, Plxnb1, Pmpcb, Pnpla2, Podxl, Poldip2, Polr1b, Polr2b, Polr3d, Polr3k, Pomp, Pomt1,
Pomt2, Pon1, Pop7, Pou3f2, Pou4f3, Ppie, Ppif, Ppl, Ppm1n, Ppp1ca, Ppp1cc, Ppp1r14a, Ppp2ca, Ppp2cb, Ppp3r1, Ppp4r2, Ppp6c, Prcc, Prdm1, Prdx1, Prex1, Prkra, Rax, Proc, Prpf18, Prpf40b,
Prr11, Prr14, Prr5l, Prss36, Prune2, Psca, Psen1, Psmc2, Psmd12, Psme3, Pstpip2, Ptdss2, Ptpn1, Ptpn12, Ptpn22, Ptpn6, Ptprcap, Ptprn2, Ptprq, Ptprz1, Pum2, Pus1, Pxn, Pygb, Qprt,
Rab15, Rab1b, Rab26, Rab35, Rab3c, Rab44, Rab5a, Rabl3, Rac3, Radil, Rae1, Rai14, Ralgapa1, Ranbp2, Rap1a, Rap1b, Rap1gap, Raph1, Rara, Rasa2, Rasgef1a, Rasgrf2, Rassf1, Rbbp4, Rbbp9,
Rbm15b, Rbm20, Rbm33, Rbm42, Rbm7, Rbm8a, Rbms1, Rc3h2, Rcan2, Rcbtb1, Rcbtb2, Rccd1, Pan2, Rela, Rerg, Rev3l, Rexo1, Rexo2, Rfk, Rfx2, Rfx7, Rgmb, Rgr, Rgs9bp, Rhbg,
Rhoa, Rhobtb1, Rhoq, Rhou, Rin1, Rnase1, Rnase6, Rnf121, Rnf126, Rnf138, Rnf139, Rnf146, Rnf150, Rnf157, Rnf182, Rnf183, Rnf185, Rnf19a, Rnf216, Rnf7, Rnft2, Rogdi, Ror2, Rpe65, Rpgrip1,
Rpl10a, Rpl13a, Rpl18a, Rpl22l1, Rpl34, Rpl38, Rpl7a, Rpl8, Rpp21, Rprd1a, Rprm, Rps26, Rps4x, Rps5, Rps9, Rragb, Rrp15, Rs1, Rtel1, Rtp4, Rundc3a, Runx1, Runx3, S100b, S1pr3,
Sae1, Sar1a, Sardh, Sbno2, Scamp2, Cd36, Scfd1, Scgb3a1, Sdc1, Sdc4, Sec22a, Sec22c, Sec61g, Secisbp2l, Sel1l, Sel1l2, Sel1l3, Sele, Selp, Sema4g, Sema5b, Serf2, Serinc5, Serp2, Serpina10,
Serpinb12, Serpinb2, Serpinb8, Serpinb9, Serpinf1, Serpini1, Setd1a, Setd6, Sf3b2, Sap130, Sf3b3, Sfi1, Sfrp4, Sft2d1, Sgk2, Sgk3, Sgms2, Sgpp1, Sh2b2, Sh2d1a, Sh2d2a, Sh3bp2, Sh3gl2, Sh3glb1, Sh3pxd2b, Sharpin,
Shh, Shisa4, Shisa7, Shprh, Siah3, Sidt2, Sil1, Sipa1l3, Siral2, Sirt3, Siva1, Slc13a2, Slc13a3, Slc15a4, Slc16a1, Slc16a12, Slc16a5, Slc17a8, Slc17a9, Rfc1, Slc19a2, Slc19a3, Slc22a12, Slc22a14, Slc25a16,
Slc25a26, Slc25a31, Slc25a32, Slc25a46, Slc26a4, Slc27a6, Slc29a1, Slc2a1, Slc30a1, Slc30a4, Slc32a1, Slc34a1, Slc35e4, Slc35h1, Slc38a3, Slc38a6, Slc39a1, Slc39a9, Slc43a1, Slc5a6, Slc6a15, Slc7a14, Slc9a1, Slc9d1, Slco4a1,
Slpi, Smad4, Smad9, Smarcal1, Smc5, Smpx, Smtn, Smug1, Sncb, Snn, Snrk, Snw1, Snx24, Socs2, Socs7, Xdh, Sort1, Sox1, Sox14, Sox2, Sox21, Sparcl1, Spata22, Spats1, Spats2l,
Spc24, Spdyaos, Spef2, Spink13, Spns1, Spock1, Spred1, Srebf1, Sri, Srp68, Srpx, Srrd, Ss18l1, Ssh1, Ssx2ip, Stambp, Stambpl1, Stard3, Stat3, Stk11, Stk16, Stk17b, Stk24, Stk3, Stk40,
Stmn1, Stmn3, Stoml2, Stt3b, Stub1, Stx1a, Stx8, Sult6b1, Supt16, Supv3l1, Surf1, Suv39h2, Syf2, Syn1, Sync, Syncrip, Synpo, Synrg, Syt9, Taar5, Tac1, Tac4, Tada2a, Taf10, Taf13,
Tagln2, Tal2, Taok1, Tap2, Tas1r1, Tbata, Tbc1d2, Tbp, Tbpl1, Tbxa2r, Tcap, Tcea1, Tcp11l1, Tdp1, Tes, Tesk1, Tex261, Tff2, Tff3, Tgm1, Thra, Tial1, Tigd3, Tigit, Timm22,
Tinf2, Tjap1, Tlcd2, Tlk1, Tlr2, Tm4sf20, Tm4sf5, Tmc2, Tmcc1, Tmed3, Tmem116, Tmem128, Tmem132e, Tmem147, Tmem161b, Tmem170b, Tmem176a, Tmem183a, Tmem201, Tmem204, Tmem221, Tmem38b, Tmem60, Tmem67, Tmem87b,
Tmem9, Tmem98, Tmf1, Tmigd1, Tmprss11a, Tmprss9, Tnc, Tnf, Tnfrsf11a, Tnfrsf13c, Tnfrsf8, Tnfsf10, Tnfsf8, Tnmd, Tnn, Tnp1, Tob2, Toe1, Tollip, Tomm20l, Tomm5, Top1, Top2a, Tor3a, Tpte,
Traf1, Trafd1, Trappc5, Trappc6a, Trhde, Trim2, Trim31, Trim41, Triml2, Troap, Trpm2, Trpm8, Trps1, Trrap, Tsc1, Tshr, Tshz2, Ttbk1, Ttc12, Ttc32, Ttc8, Tuba1a, Tug1, Twf2, Txndc5,
Ubb, Ube2b, Ube2e2, Ube2e3, Ube2f, Ube2m, Ube2s, Ube2z, Ube3c, Ubn2, Ubr4, Ubtd2, Ufm1, Ugt1a5, Unk, Upk3a, Uqcrc1, Urod, Usp18, Usp5, Utp23, Vasn, Vcan, Vma22, Vps36,
Vps45, Vps53, Vstm2l, Vsx2, Vti1a, Vwa5b2, Wac, Wdr1, Wdr33, Wdr38, Wdr4, Wdr44, Wdr45, Wdr46, Wdr5, Wdr5b, Wfdc12, Wipf3, Wls, Wnt10a, Wnt10b, Wnt11, Wtap, Wwp2, Xbp1,
Xpo1, Xpo6, Ywhah, Zbtb25, Zbtb6, Zc3h12c, Zc3h12d, Zc3h7b, Zdhhc11, Zdhhc17, Zdhhc4, Zfand5, Zfat, Zfp14, Zfp36l2, Zfp41, Zfp64, Zfp92, Zfyve28, Zic1, Zmiz1, Zmym4, Zmym5, Zmynd19, Znhit6,
Znrf1, Zp2, Zscan22, Zwilch, Zxdc

Study: PMID:22085726
